microRNA set: protein depalmitoylation (GO:0002084)
Species: Homo sapiens
Database: miEAA, GO Annotations indirect mature

microRNAs (169):
hsa-miR-4722-5p, hsa-miR-1827, hsa-miR-4745-5p, hsa-miR-4695-5p, hsa-miR-513c-3p, hsa-miR-411-5p, hsa-miR-1252-5p, hsa-miR-642a-3p, hsa-miR-3671, hsa-miR-1200, hsa-let-7d-5p, hsa-miR-7-2-3p, hsa-miR-4766-5p, hsa-miR-4781-5p, hsa-miR-197-3p, hsa-miR-6884-5p, hsa-miR-193b-3p, hsa-let-7f-5p, hsa-let-7a-5p, hsa-miR-1303, hsa-miR-629-3p, hsa-miR-511-3p, hsa-miR-544b, hsa-miR-665, hsa-miR-222-3p,
hsa-miR-4252, hsa-miR-6808-5p, hsa-let-7c-5p, hsa-miR-4765, hsa-miR-515-5p, hsa-miR-3074-3p, hsa-miR-30a-5p, hsa-miR-8055, hsa-miR-5581-5p, hsa-miR-6512-3p, hsa-miR-193a-3p, hsa-miR-26b-5p, hsa-miR-16-5p, hsa-miR-921, hsa-miR-3646, hsa-miR-4745-3p, hsa-miR-4650-5p, hsa-miR-8079, hsa-miR-339-5p, hsa-miR-642b-3p, hsa-miR-520g-3p, hsa-miR-4652-3p, hsa-miR-4493, hsa-miR-30b-5p, hsa-miR-495-3p,
hsa-miR-3606-3p, hsa-miR-208b-5p, hsa-miR-4433a-3p, hsa-miR-7703, hsa-miR-4755-3p, hsa-miR-19b-3p, hsa-miR-3614-5p, hsa-miR-3662, hsa-miR-3614-3p, hsa-miR-3142, hsa-miR-145-5p, hsa-miR-4458, hsa-miR-1236-5p, hsa-miR-578, hsa-miR-4500, hsa-miR-1294, hsa-miR-5190, hsa-miR-136-5p, hsa-miR-30e-5p, hsa-miR-4435, hsa-miR-1238-5p, hsa-miR-98-5p, hsa-miR-29c-3p, hsa-miR-125b-5p, hsa-miR-3609,
hsa-miR-4533, hsa-miR-194-3p, hsa-miR-7-5p, hsa-miR-4276, hsa-miR-3929, hsa-miR-548ah-5p, hsa-miR-193b-5p, hsa-miR-4768-3p, hsa-miR-4747-3p, hsa-miR-766-3p, hsa-let-7g-5p, hsa-miR-6720-5p, hsa-miR-3664-3p, hsa-miR-5688, hsa-miR-30c-5p, hsa-miR-744-5p, hsa-miR-501-5p, hsa-miR-590-3p, hsa-let-7b-5p, hsa-miR-8062, hsa-miR-4481, hsa-miR-4758-5p, hsa-miR-510-5p, hsa-miR-27a-3p, hsa-miR-320a-3p,
hsa-miR-6500-3p, hsa-miR-1292-3p, hsa-miR-6876-5p, hsa-miR-202-3p, hsa-miR-296-3p, hsa-miR-1252-3p, hsa-miR-125a-5p, hsa-miR-1245b-5p, hsa-miR-1915-5p, hsa-miR-640, hsa-miR-4476, hsa-let-7e-5p, hsa-miR-5693, hsa-miR-34b-3p, hsa-miR-27b-3p, hsa-miR-607, hsa-miR-1245a, hsa-miR-7-1-3p, hsa-miR-183-5p, hsa-miR-423-3p, hsa-miR-4793-3p, hsa-miR-3174, hsa-miR-6884-3p, hsa-miR-5094, hsa-miR-6893-5p,
hsa-miR-4324, hsa-miR-1538, hsa-miR-3182, hsa-miR-4649-3p, hsa-miR-4508, hsa-miR-513a-5p, hsa-miR-4489, hsa-miR-4662a-5p, hsa-miR-4478, hsa-miR-485-5p, hsa-miR-512-5p, hsa-miR-1257, hsa-miR-526b-5p, hsa-miR-101-3p, hsa-miR-106b-5p, hsa-miR-3190-5p, hsa-miR-186-3p, hsa-miR-19a-3p, hsa-miR-940, hsa-miR-128-3p, hsa-miR-483-5p, hsa-miR-216a-3p, hsa-miR-15b-5p, hsa-miR-513a-3p, hsa-miR-30d-5p,
hsa-miR-3681-3p, hsa-miR-26b-3p, hsa-miR-508-5p, hsa-miR-6849-3p, hsa-miR-519e-5p, hsa-miR-6832-5p, hsa-miR-208a-5p, hsa-miR-29a-3p, hsa-miR-892b, hsa-miR-4297, hsa-miR-4644, hsa-miR-3667-3p, hsa-miR-520h, hsa-let-7i-5p, hsa-miR-545-5p, hsa-miR-7155-3p, hsa-miR-3136-3p, hsa-miR-1247-3p, hsa-miR-7160-5p
